GO0051546 keratinocyte migration
Homo sapiens, miEAA, miRWalk GO mature

microRNAs (6):
hsa-miR-125a-5p hsa-miR-192-5p hsa-miR-215-5p hsa-miR-331-3p hsa-miR-9-5p hsa-miR-92a-3p
